molybdenum cofactor deficiency type B
Caenorhabditis elegans, Alliance of Genome Resources disease annotations

A molybdenum cofactor deficiency that has material basis in homozygous or compound heterozygous mutation in the MOCS2 gene on chromosome 5q11.

Identifier: DOID:0111163
Synonyms: combined deficiency of sulfite oxidase, xanthine dehydrogenase and aldehyde oxidase type B; MOCODB; MOCODB1; MOCOD type B; MOCS2-RELATED CONDITION; MOLYBDENUM COFACTOR DEFICIENCY B1
Parent terms: is a molybdenum cofactor deficiency
Evidence codes: IEA electronic annotation; ISO sequence orthology

Associated genes (1):
- nmrk-1 (Molybdopterin synthase catalytic subunit): implicated, ISO PMID:32630651 | implicated via orthology, IEA based on MOCS2 (Hsa), Mocs2 (Mmu), Mocs2B (Dme)
